# hypogonadotropic hypogonadism 14 with or without anosmia

Organism: Rattus norvegicus
Source: Alliance of Genome Resources disease annotations
Evidence codes: IEA electronic annotation

A hypogonadotropic hypogonadism that has material basis in heterozygous mutation in the WDR11 gene on chromosome 10q26.

Associated genes (1):
- Wdr11 (WD repeat domain 11): implicated via orthology, IEA based on WDR11 (Hsa)

Identifier: DOID:0090087
Synonyms: HH14
Parent terms: is a autosomal dominant disease; is a hypogonadotropic hypogonadism; is a Olfaction Disorders
